Organism: Homo sapiens
Source: Human Protein Atlas (part 1 of 2)

Genes (986):
- TIPE3: (group enriched, 4930064.6 Intensity)
- AGR3: (group enriched, 20172722.9 Intensity)
- CFAP95: (tissue enriched, 325215.0 Intensity)
- DNAI1: (tissue enriched, 24200474.6 Intensity)
- ARHGAP8: (group enriched, 727535.6 Intensity)
- STMND1: (tissue enriched, 1160266.6 Intensity)
- TRMT61A: (tissue enhanced, 4600348.0 Intensity)
- H1-1: (group enriched, 5999020.7 Intensity)
- BBS5: (tissue enriched, 752141.3 Intensity)
- RBBP8: (tissue enriched, 40248.0 Intensity)
- CFAP107: (tissue enriched, 4760370.7 Intensity)
- DYNC2I1: (group enriched, 4325544.4 Intensity)
- DNALI1: (tissue enriched, 4058574.1 Intensity)
- TPPP3: (tissue enhanced, 296085131.1 Intensity)
- CYP4F8: (tissue enriched, 4078.0 Intensity)
- CCDC170: (group enriched, 39428620.8 Intensity)
- CD8A: (group enriched, 1160292.4 Intensity)
- ZNF28 (zinc finger protein 28): (tissue enriched, 489359.1 Intensity)
- EPC1: (group enriched, 2190277.8 Intensity)
- TPST1: (group enriched, 131986.1 Intensity)
- KIFAP3: (tissue enhanced, 1046299.0 Intensity)
- ITIH6: (tissue enriched, 1662795.1 Intensity)
- CCDC181: (tissue enriched, 4154126.7 Intensity)
- TERT: (tissue enriched, 255162.6 Intensity)
- ZMYND12: (tissue enriched, 15143.0 Intensity)
- VANGL1 (VANGL planar cell polarity protein 1): (group enriched, 1414343.9 Intensity)
- H2BC5: (tissue enriched, 756084.1 Intensity)
- C2orf81: (tissue enriched, 875725.0 Intensity)
- PKHD1L1: (tissue enriched, 19034606.4 Intensity)
- MUC16: (group enriched, 37654.0 Intensity)
- CFAP45: (tissue enriched, 8085428.9 Intensity)
- LIAT1: (tissue enriched, 1326399.9 Intensity)
- POLR1E: (group enriched, 887988.9 Intensity)
- NSUN3: (tissue enriched, 668.9 Intensity)
- SPATA6L (spermatogenesis associated 6 like): (tissue enriched, 21973.6 Intensity)
- CLN3: (group enriched, 10561.3 Intensity)
- CFAP36 (cilia and flagella associated protein 36): (tissue enhanced, 256489.8 Intensity)
- EPS8L1: (tissue enhanced, 3536290.4 Intensity)
- LEMD3: (group enriched, 1022494.0 Intensity)
- SAAL1 (serum amyloid A like 1): (tissue enhanced, 3239940.2 Intensity)
- ENKUR (enkurin, TRPC channel interacting protein): (tissue enriched, 4779801.7 Intensity)
- CC2D2A (coiled-coil and C2 domain containing 2A): (tissue enriched, 2048307.8 Intensity)
- BOD1: (group enriched, 7400.5 Intensity)
- CNOT11: (group enriched, 85000.9 Intensity)
- ZBTB21 (zinc finger and BTB domain containing 21): (group enriched, 23938.0 Intensity)
- GLB1L2: (group enriched, 622011.9 Intensity)
- RBM5: (group enriched, 180780.3 Intensity)
- DDX10: (group enriched, 373478.4 Intensity)
- CHPT1: (group enriched, 286909.9 Intensity)
- SYTL4: (tissue enhanced, 4575983.8 Intensity)
- IMP4: (group enriched, 2216307.6 Intensity)
- CFAP43: (tissue enriched, 4532119.0 Intensity)
- NRIP1: (group enriched, 20603.3 Intensity)
- C11orf16: (tissue enriched, 835046.7 Intensity)
- IFT46: (tissue enriched, 2802029.8 Intensity)
- NXNL2: (tissue enriched, 7434.2 Intensity)
- MDH1B: (tissue enriched, 1714381.3 Intensity)
- ERCC5: (tissue enhanced, 625318.8 Intensity)
- STOML3: (group enriched, 43118.9 Intensity)
- GOLPH3L: (tissue enhanced, 11608990.8 Intensity)
- THNSL2: (group enriched, 121447.0 Intensity)
- EYA4 (EYA transcriptional coactivator and phosphatase 4): (tissue enriched, 42907.9 Intensity)
- DRC5: (tissue enriched, 750829.1 Intensity)
- GTSE1: (group enriched, 213398.3 Intensity)
- TIGD2: (group enriched, 256506.7 Intensity)
- NVL: (tissue enhanced, 641108.4 Intensity)
- DNAAF6: (tissue enriched, 381559.0 Intensity)
- CWH43: (tissue enriched, 58400.8 Intensity)
- ADAMTS16: (group enriched, 529659.2 Intensity)
- REM1: (tissue enriched, 3815139.6 Intensity)
- PRMT6: (group enriched, 1291320.4 Intensity)
- ZNF174: (group enriched, 139722.6 Intensity)
- VGLL4: (group enriched, 10941681.0 Intensity)
- OTUB2: (tissue enriched, 65638.9 Intensity)
- ZFP36L1: (tissue enriched, 5829401.8 Intensity)
- ATXN1: (tissue enriched, 597123.9 Intensity)
- IQCN: (tissue enriched, 1959777.4 Intensity)
- THADA: (group enriched, 23931.1 Intensity)
- DNAAF3: (tissue enriched, 2259949.6 Intensity)
- TLE3: (group enriched, 570986.1 Intensity)
- DOK1: (group enriched, 640871.1 Intensity)
- ZCCHC12: (tissue enriched, 612257.3 Intensity)
- TEX10: (group enriched, 8617257.4 Intensity)
- DNAAF8: (tissue enriched, 52512.2 Intensity)
- NME9: (tissue enriched, 13229403.7 Intensity)
- KCNH8 (potassium voltage-gated channel subfamily H member 8): (tissue enriched, 633220.9 Intensity)
- ERMAP: (group enriched, 60281.3 Intensity)
- TMEM237: (tissue enriched, 167808.5 Intensity)
- NPRL3: (group enriched, 431444.8 Intensity)
- MINDY4 (MINDY lysine 48 deubiquitinase 4): (tissue enriched, 332844.5 Intensity)
- MORN2: (tissue enriched, 468049.2 Intensity)
- FAM20B: (tissue enhanced, 445820.6 Intensity)
- ERF: (group enriched, 183896.3 Intensity)
- FIG4: (group enriched, 1211060.5 Intensity)
- LRRC71: (tissue enriched, 391327.9 Intensity)
- KIZ: (tissue enriched, 185638.0 Intensity)
- DET1: (group enriched, 3896.9 Intensity)
- FRS2: (tissue enriched, 14957.0 Intensity)
- DNAH2: (tissue enriched, 11270984.3 Intensity)
- GNPAT: (group enriched, 849707.4 Intensity)
- SDCCAG8: (tissue enriched, 106076.2 Intensity)
- NSA2: (group enriched, 1186058.5 Intensity)
- ZBBX: (tissue enriched, 30899.6 Intensity)
- DHX37: (group enriched, 12940160.3 Intensity)
- ROBO1: (group enriched, 2006928.6 Intensity)
- CCND2: (group enriched, 128675.1 Intensity)
- SPAG17: (tissue enriched, 2777588.5 Intensity)
- NME6: (group enriched, 52650.7 Intensity)
- SLC44A4: (group enriched, 1376718.9 Intensity)
- UBXN10: (tissue enriched, 249524.9 Intensity)
- ARL6: (group enriched, 1593331.0 Intensity)
- B3GNT9: (group enriched, 185683.1 Intensity)
- RIPK2: (tissue enhanced, 3612181.5 Intensity)
- DYNC2I2: (tissue enriched, 2716840.0 Intensity)
- NPHP4: (tissue enriched, 13158693.7 Intensity)
- CCDC74B: (tissue enriched, 346791.1 Intensity)
- KCTD7: (tissue enriched, 372389.0 Intensity)
- NEIL3: (tissue enriched, 19231.0 Intensity)
- DNAL1 (dynein axonemal light chain 1): (group enriched, 4153079.9 Intensity)
- NME5: (tissue enriched, 6545939.2 Intensity)
- CHSY3: (tissue enriched, 31190.4 Intensity)
- DZIP3: (group enriched, 86343.0 Intensity)
- CEP76: (group enriched, 142329.0 Intensity)
- CNST: (group enriched, 18101.9 Intensity)
- EFHB: (tissue enriched, 3636321.1 Intensity)
- ZNF592: (group enriched, 576112.9 Intensity)
- MLF1: (tissue enriched, 51369301.6 Intensity)
- UTP20: (tissue enhanced, 3157028.7 Intensity)
- CEBPZ: (group enriched, 483425.9 Intensity)
- NTN1: (group enriched, 2363319.4 Intensity)
- KIF26B: (group enriched, 1107245.7 Intensity)
- CDC20B: (tissue enriched, 16000.6 Intensity)
- LDLRAP1: (tissue enriched, 6819444.6 Intensity)
- PHLDA3: (group enriched, 2922864.7 Intensity)
- SAXO6: (group enriched, 9296643.1 Intensity)
- ULK4 (unc-51 like kinase 4): (tissue enriched, 4754719.5 Intensity)
- ANKEF1 (ankyrin repeat and EF-hand domain containing 1): (tissue enriched, 27634036.9 Intensity)
- WASHC1: (tissue enriched, 12606129.9 Intensity)
- HOXB6: (tissue enriched, 9069.0 Intensity)
- CAPN6: (group enriched, 981023.3 Intensity)
- ADAMTS15: (tissue enriched, 19456.3 Intensity)
- GATA6: (group enriched, 371870.6 Intensity)
- TSGA10: (tissue enriched, 19243766.2 Intensity)
- LRP2BP: (tissue enriched, 89391.3 Intensity)
- DRC10: (tissue enriched, 6349255.8 Intensity)
- CFAP69: (tissue enriched, 360605.6 Intensity)
- SLC27A6: (group enriched, 32419541.8 Intensity)
- AKR1E2: (group enriched, 3214285.3 Intensity)
- CCDC183: (tissue enriched, 473033.2 Intensity)
- ACCS: (group enriched, 88261.6 Intensity)
- RSPH4A: (tissue enriched, 21896157.5 Intensity)
- VWA3B: (tissue enriched, 428864.6 Intensity)
- MAK (male germ cell associated kinase): (tissue enriched, 26265.4 Intensity)
- FAM151B: (tissue enhanced, 16507.2 Intensity)
- BLTP2: (group enriched, 142441.4 Intensity)
- DEF8: (group enriched, 13817.1 Intensity)
- EFCAB7: (tissue enriched, 412405.6 Intensity)
- PRMT9: (group enriched, 34364236.9 Intensity)
- TOMM34: (group enriched, 29637949.9 Intensity)
- TUBGCP4: (group enriched, 2180520.9 Intensity)
- CEP78: (tissue enhanced, 182878.1 Intensity)
- HTD2: (group enriched, 3025456.6 Intensity)
- SUDS3: (tissue enriched, 1008856.8 Intensity)
- DRC3: (tissue enriched, 315307.6 Intensity)
- TSHR: (group enriched, 8851.1 Intensity)
- ZNF324: (group enriched, 10375103.2 Intensity)
- FRMD6: (group enriched, 4732.4 Intensity)
- CFAP144: (tissue enriched, 787872.3 Intensity)
- CGREF1: (group enriched, 17930420.2 Intensity)
- GNB5 (G protein subunit beta 5): (group enriched, 9150980.4 Intensity)
- RGS22: (tissue enriched, 993924.4 Intensity)
- FMN1: (tissue enriched, 3292.1 Intensity)
- IQCK: (tissue enriched, 130312.9 Intensity)
- TAB3: (group enriched, 157764.4 Intensity)
- ZCRB1: (tissue enhanced, 23371.7 Intensity)
- NME7: (tissue enriched, 3294602.1 Intensity)
- PHF14: (group enriched, 559014.8 Intensity)
- CCDC57 (coiled-coil domain containing 57): (tissue enriched, 1185471.4 Intensity)
- MRPL10: (group enriched, 162874.1 Intensity)
- ZNF512B: (group enriched, 135456.2 Intensity)
- HDAC5: (group enriched, 1140237.7 Intensity)
- ENO4: (tissue enriched, 14306.8 Intensity)
- ZNF516: (tissue enriched, 4707442.3 Intensity)
- MKS1: (tissue enriched, 425939.8 Intensity)
- CFAP119: (tissue enriched, 12028.1 Intensity)
- CDH12: (group enriched, 38662.8 Intensity)
- CAPSL: (tissue enriched, 12526232.7 Intensity)
- IGLV5-37: (group enriched, 245116.4 Intensity)
- ERBB4: (group enriched, 1251843.1 Intensity)
- ENTR1: (tissue enriched, 2068426.9 Intensity)
- HEXD: (group enriched, 50734.3 Intensity)
- LRRC34: (tissue enriched, 618792.4 Intensity)
- SMOC2: (group enriched, 4098281.3 Intensity)
- ZBTB2: (group enriched, 94137.1 Intensity)
- FRMPD2: (tissue enriched, 17593.9 Intensity)
- PNMA8B: (group enriched, 18970853.7 Intensity)
- TBC1D8: (tissue enhanced, 78298.1 Intensity)
- CLNS1A: (tissue enhanced, 47872476.4 Intensity)
- SALL2: (group enriched, 19661.3 Intensity)
- IFITM2: (group enriched, 209120.4 Intensity)
- VWA3A: (tissue enriched, 335067.4 Intensity)
- CABCOCO1: (tissue enriched, 258186.7 Intensity)
- SAXO2: (group enriched, 3914161.4 Intensity)
- IFT52: (group enriched, 1601891.1 Intensity)
- CDH3: (tissue enriched, 6986606.4 Intensity)
- SLITRK5: (group enriched, 1290046.6 Intensity)
- FXYD3: (tissue enriched, 11413865.5 Intensity)
- CCDC187: (tissue enriched, 2134568.7 Intensity)
- HTRA3: (group enriched, 432206.8 Intensity)
- HGSNAT (heparan-alpha-glucosaminide N-acetyltransferase): (group enriched, 49553.1 Intensity)
- TPGS1: (group enriched, 6341820.0 Intensity)
- WDR73: (group enriched, 1066707.7 Intensity)
- PHKA1: (tissue enhanced, 13854627.2 Intensity)
- DNTTIP2: (group enriched, 2159350.8 Intensity)
- TIPE1: (group enriched, 76364.3 Intensity)
- BPTF: (tissue enhanced, 776525.3 Intensity)
- DNAJB13 (DnaJ heat shock protein family (Hsp40) member B13): (tissue enriched, 10837675.2 Intensity)
- RBM22: (tissue enhanced, 3514025.4 Intensity)
- STYXL1: (tissue enriched, 6925076.5 Intensity)
- ROBO2 (roundabout guidance receptor 2): (group enriched, 9931881.1 Intensity)
- ARNT: (group enriched, 399364.1 Intensity)
- EBNA1BP2: (group enriched, 2281323.8 Intensity)
- DPY19L1: (group enriched, 404513.5 Intensity)
- OPHN1: (group enriched, 2990720.6 Intensity)
- PIERCE1: (tissue enriched, 2650681.6 Intensity)
- WDR93: (tissue enriched, 4065.2 Intensity)
- HIVEP2: (group enriched, 7414.6 Intensity)
- ZNF593: (group enriched, 893937.4 Intensity)
- HEY2: (tissue enriched, 95566.6 Intensity)
- CWC15: (tissue enhanced, 11245090.8 Intensity)
- LCA5: (tissue enriched, 1044750.6 Intensity)
- ERI1: (tissue enhanced, 1319673.5 Intensity)
- BCL7A: (group enriched, 72530.3 Intensity)
- ZNRF1 (zinc and ring finger 1): (group enriched, 90338.9 Intensity)
- CFAP141: (tissue enriched, 18837.2 Intensity)
- TXNIP: (group enriched, 166237.6 Intensity)
- CCDC3: (tissue enhanced, 102278.3 Intensity)
- SPEF1: (tissue enriched, 1578204.0 Intensity)
- PRR29: (tissue enriched, 22585.1 Intensity)
- HOXC10: (tissue enriched, 213740.7 Intensity)
- MLF2: (tissue enhanced, 33452350.0 Intensity)
- SLC25A19: (tissue enhanced, 130828.1 Intensity)
- TAF6L: (group enriched, 215914.3 Intensity)
- GAS6: (tissue enhanced, 8480269.3 Intensity)
- OTUD1: (group enriched, 13332.7 Intensity)
- SMPD2 (sphingomyelin phosphodiesterase 2): (tissue enriched, 2957323.4 Intensity)
- APBB2: (group enriched, 436252.7 Intensity)
- USP6NL: (group enriched, 209141.7 Intensity)
- UTY: (tissue enriched, 32963.3 Intensity)
- CFAP298: (tissue enriched, 588395.8 Intensity)
- PRRT1B: (group enriched, 22969.7 Intensity)
- GK2: (group enriched, 4086.5 Intensity)
- ODAD2: (tissue enriched, 9692998.9 Intensity)
- WDR24: (group enriched, 2598101.5 Intensity)
- IFT56: (tissue enriched, 5279646.2 Intensity)
- IFT70B: (tissue enriched, 368805.9 Intensity)
- CLK2: (group enriched, 52321.8 Intensity)
- PPP2R2D: (group enriched, 852913.7 Intensity)
- TMEM8B: (tissue enriched, 34713.6 Intensity)
- BNC2: (group enriched, 1392484.0 Intensity)
- SPDL1: (tissue enriched, 12949.8 Intensity)
- CFAP263: (tissue enriched, 5954001.9 Intensity)
- FNIP1: (group enriched, 14793.2 Intensity)
- MYCBPAP (MYCBP associated protein): (tissue enriched, 419427.8 Intensity)
- DNAJC14: (group enriched, 12524.5 Intensity)
- FPGS: (group enriched, 132444.7 Intensity)
- RFX2: (tissue enriched, 1796945.6 Intensity)
- ZNF254: (tissue enriched, 542288.4 Intensity)
- TUBGCP5: (tissue enriched, 154577.4 Intensity)
- ANKRD13D: (group enriched, 2103764.6 Intensity)
- DNAL4: (group enriched, 118807.8 Intensity)
- INTS7: (group enriched, 207971.5 Intensity)
- CIBAR1: (tissue enriched, 1695537.0 Intensity)
- UTP3: (group enriched, 330034.8 Intensity)
- CNGA4: (group enriched, 15859.1 Intensity)
- LONRF2: (tissue enriched, 1581550.1 Intensity)
- ELMOD2: (tissue enhanced, 5398430.0 Intensity)
- LRRC45 (leucine rich repeat containing 45): (tissue enriched, 19251741.6 Intensity)
- ANKRD6: (tissue enriched, 982805.2 Intensity)
- RSPH1: (tissue enriched, 13355075.1 Intensity)
- UTP25: (tissue enhanced, 275697.9 Intensity)
- NOL7: (group enriched, 692058.6 Intensity)
- C1orf87: (tissue enriched, 25124052.4 Intensity)
- WDR90: (tissue enriched, 88016.0 Intensity)
- CIBAR2 (CBY1 interacting BAR domain containing 2): (tissue enriched, 472390.1 Intensity)
- HSF1: (group enriched, 1102261.7 Intensity)
- STEAP2: (group enriched, 2859626.8 Intensity)
- PLEKHO1 (pleckstrin homology domain containing O1): (tissue enhanced, 3846922.6 Intensity)
- CCDC81: (tissue enriched, 1664018.7 Intensity)
- AK7 (adenylate kinase 7): (tissue enriched, 3872283.3 Intensity)
- AKIP1: (group enriched, 105965.9 Intensity)
- NHS: (group enriched, 26532.7 Intensity)
- NAB2: (group enriched, 744898.1 Intensity)
- PISD: (group enriched, 1122217.8 Intensity)
- KDM3B: (tissue enhanced, 2450504.4 Intensity)
- FHAD1: (tissue enriched, 1039767.2 Intensity)
- CFAP90: (tissue enriched, 2195233.9 Intensity)
- BAIAP2L1: (group enriched, 3131645.2 Intensity)
- MOSPD1: (tissue enriched, 16077.5 Intensity)
- DAW1: (tissue enriched, 1201389.5 Intensity)
- SUCO: (tissue enriched, 1218229.6 Intensity)
- RIBC1: (tissue enriched, 905372.0 Intensity)
- WDR41: (tissue enhanced, 885235.8 Intensity)
- EFCAB10: (tissue enriched, 2115460.4 Intensity)
- ARSD: (group enriched, 346014.6 Intensity)
- PTCD1: (tissue enriched, 743646.5 Intensity)
- RFX7: (tissue enriched, 2131236.0 Intensity)
- VANGL2: (group enriched, 31280.0 Intensity)
- ZNF703 (zinc finger protein 703): (tissue enriched, 265718.2 Intensity)
- RHOJ: (tissue enriched, 1554.7 Intensity)
- RIMKLB: (tissue enriched, 6565.3 Intensity)
- KATNIP: (tissue enriched, 2179575.3 Intensity)
- FBXL12 (F-box and leucine rich repeat protein 12): (group enriched, 149411.1 Intensity)
- BUD23: (tissue enriched, 11937662.1 Intensity)
- MNS1 (meiosis specific nuclear structural 1): (tissue enriched, 4682416.0 Intensity)
- SLC23A1: (group enriched, 3099461.7 Intensity)
- RIBC2: (tissue enriched, 7161096.5 Intensity)
- MORN5: (tissue enriched, 6118430.2 Intensity)
- SPACA9: (tissue enriched, 9541891.0 Intensity)
- SNX14 (sorting nexin 14): (group enriched, 1925852.6 Intensity)
- SMAD1: (group enriched, 160607.4 Intensity)
- TMEM219: (group enriched, 112293.4 Intensity)
- SPEF2: (group enriched, 1835466.0 Intensity)
- CEP95: (group enriched, 862198.2 Intensity)
- LRRC74B: (group enriched, 27233.9 Intensity)
- MARK3 (microtubule affinity regulating kinase 3): (tissue enhanced, 3086168.9 Intensity)
- DCAF13: (group enriched, 745964.0 Intensity)
- CLXN: (tissue enriched, 3197519.8 Intensity)
- C21orf58 (chromosome 21 open reading frame 58): (tissue enriched, 20456.8 Intensity)
- DDX31: (tissue enriched, 2284644.4 Intensity)
- PRR35: (group enriched, 1914995.8 Intensity)
- IFT38: (tissue enriched, 4309141.4 Intensity)
- DYDC2: (tissue enriched, 5119058.3 Intensity)
- PTGIS: (tissue enhanced, 65016165.3 Intensity)
- CROCC2: (tissue enriched, 231880429.9 Intensity)
- ODF2L: (tissue enriched, 4177.1 Intensity)
- TESMIN: (tissue enriched, 2590.0 Intensity)
- PAEP: (group enriched, 364192.0 Intensity)
- POMT1: (tissue enriched, 214038.6 Intensity)
- LUZP1: (tissue enhanced, 8744867.4 Intensity)
- CFAP299: (tissue enriched, 447626.1 Intensity)
- TAF3: (group enriched, 386556.2 Intensity)
- ARHGEF25: (group enriched, 620791.7 Intensity)
- LRRC51: (tissue enriched, 762530.9 Intensity)
- CDHR4: (tissue enriched, 94260.9 Intensity)
- BRMS1L: (group enriched, 301173.7 Intensity)
- EFHC1: (tissue enriched, 64074945.4 Intensity)
- MAFG: (group enriched, 181740.7 Intensity)
- CDK13: (tissue enriched, 3103659.9 Intensity)
- BCL6: (tissue enriched, 27010.2 Intensity)
- AP1S3: (group enriched, 260681.3 Intensity)
- MED15: (tissue enhanced, 133533.4 Intensity)
- CFAP73: (tissue enriched, 1870241.2 Intensity)
- SMC6 (structural maintenance of chromosomes 6): (group enriched, 3558259.4 Intensity)
- DOCK4: (group enriched, 3239285.1 Intensity)
- IFT74: (group enriched, 1448099.7 Intensity)
- CEP131: (group enriched, 120087.8 Intensity)
- FCF1: (group enriched, 55535.1 Intensity)
- CIMAP1B: (tissue enriched, 30609580.9 Intensity)
- TTC9: (group enriched, 947307.6 Intensity)
- GAL3ST3: (tissue enriched, 150952.8 Intensity)
- POP7: (group enriched, 521034.8 Intensity)
- REPIN1: (group enriched, 349432.1 Intensity)
- RPGR: (tissue enriched, 888495.6 Intensity)
- ANKRD66: (tissue enriched, 273527.3 Intensity)
- RBM15B: (group enriched, 1039451.8 Intensity)
- DCDC2B (doublecortin domain containing 2B): (tissue enriched, 6878966.6 Intensity)
- TMEM59: (group enriched, 734662.7 Intensity)
- MAP7D3: (group enriched, 500408.7 Intensity)
- PLOD2: (tissue enhanced, 2798720.2 Intensity)
- DRC2: (tissue enriched, 7510070.9 Intensity)
- CEP89: (group enriched, 329860.3 Intensity)
- NOC2L: (group enriched, 2017752.2 Intensity)
- ZMYND11: (group enriched, 107888.6 Intensity)
- QTRT2: (tissue enhanced, 2240593.5 Intensity)
- RPS19BP1: (group enriched, 21885.7 Intensity)
- CFAP184: (tissue enriched, 3504155.7 Intensity)
- PREX2: (group enriched, 717662.7 Intensity)
- POC1B: (group enriched, 13249572.0 Intensity)
- CIMIP5: (tissue enriched, 1040711.7 Intensity)
- TMEM86A: (group enriched, 15527.3 Intensity)
- WT1: (tissue enriched, 74075.1 Intensity)
- CEP68: (group enriched, 163395.6 Intensity)
- SPOUT1: (group enriched, 430901.0 Intensity)
- DZANK1: (group enriched, 889468.3 Intensity)
- USP32: (group enriched, 2087939.6 Intensity)
- PPP1R9A (protein phosphatase 1 regulatory subunit 9A): (group enriched, 1731221.8 Intensity)
- RAD17: (group enriched, 251694.0 Intensity)
- GAS2L2: (tissue enriched, 1669358.7 Intensity)
- DNAI2: (tissue enriched, 7771004.0 Intensity)
- CCHCR1: (tissue enriched, 154255.2 Intensity)
- MARVELD3: (tissue enriched, 3297.8 Intensity)
- RAB36: (tissue enriched, 6546.0 Intensity)
- ZNF629: (group enriched, 6787.6 Intensity)
- ELOA (elongin A): (group enriched, 298199.4 Intensity)
- CFAP74: (tissue enriched, 646741.8 Intensity)
- MRPL27: (group enriched, 4099777.3 Intensity)
- SPAG6: (tissue enriched, 29463521.8 Intensity)
- CCNK: (tissue enriched, 3369144.7 Intensity)
- SLC28A3: (tissue enriched, 576656.9 Intensity)
- MVB12A: (group enriched, 27253.0 Intensity)
- NSMCE2: (tissue enhanced, 2096297.7 Intensity)
- TSPAN15: (group enriched, 760966.7 Intensity)
- FOXJ1: (tissue enriched, 8832.0 Intensity)
- LRRC23: (tissue enriched, 5977343.1 Intensity)
- DRGX: (group enriched, 8099647.1 Intensity)
- SLC35E1: (group enriched, 270489.8 Intensity)
- NHLRC4: (tissue enriched, 31832.7 Intensity)
- NR2F6: (tissue enriched, 206120.7 Intensity)
- RHPN2: (tissue enhanced, 1219973.1 Intensity)
- COL7A1: (group enriched, 1629645.0 Intensity)
- B4GALT7: (tissue enhanced, 200751.6 Intensity)
- CDC23: (group enriched, 1578655.3 Intensity)
- ASB3: (group enriched, 8976.4 Intensity)
- RHOQ (ras homolog family member Q): (group enriched, 47276.8 Intensity)
- PABIR2: (group enriched, 80814.9 Intensity)
- MBOAT1: (tissue enriched, 65906.3 Intensity)
- LRRN4CL: (group enriched, 485453.1 Intensity)
- TADA3: (group enriched, 847222.8 Intensity)
- ZNHIT3: (group enriched, 1625.2 Intensity)
- ZKSCAN1: (tissue enriched, 363878.7 Intensity)
- SLC25A53: (tissue enriched, 4377.0 Intensity)
- C19orf33: (tissue enriched, 325315.9 Intensity)
- MECOM: (group enriched, 5861.1 Intensity)
- SAXO4: (tissue enriched, 2134523.6 Intensity)
- ANAPC10: (group enriched, 811083.8 Intensity)
- STRADA: (group enriched, 2189900.1 Intensity)
- RASA4: (group enriched, 11464571.1 Intensity)
- BBX: (group enriched, 546446.4 Intensity)
- DPCD: (tissue enriched, 5142050.1 Intensity)
- SPATA7: (tissue enriched, 380626.4 Intensity)
- FOLR1: (group enriched, 14412848.9 Intensity)
- FBXO21: (group enriched, 1206034.6 Intensity)
- TOGARAM1: (group enriched, 1426066.3 Intensity)
- SLC14A1: (tissue enhanced, 11912499.6 Intensity)
- DYM: (group enriched, 2895554.5 Intensity)
- ZNF142: (tissue enriched, 14196.6 Intensity)
- CEP162: (group enriched, 288883.0 Intensity)
- NOP58: (group enriched, 50239085.9 Intensity)
- SLC6A2: (tissue enriched, 196442.6 Intensity)
- MTNAP1: (group enriched, 1870322.1 Intensity)
- CETN2: (tissue enhanced, 24182027.3 Intensity)
- TTC12: (tissue enriched, 64774.3 Intensity)
- FBXO16: (tissue enriched, 73119.9 Intensity)
- CFAP210: (tissue enriched, 3261546.1 Intensity)
- CLDN3: (group enriched, 6323381.4 Intensity)
- IFT27: (group enriched, 6490310.8 Intensity)
- CFAP251 (cilia and flagella associated protein 251): (tissue enriched, 4781534.9 Intensity)
- GRTP1: (tissue enhanced, 370328.2 Intensity)
- PNO1: (group enriched, 432091.2 Intensity)
- MED29: (tissue enhanced, 100840.9 Intensity)
- SURF6: (group enriched, 1808971.9 Intensity)
- C22orf15 (chromosome 22 open reading frame 15): (tissue enriched, 484104.8 Intensity)
- ODAD4: (tissue enriched, 19633432.0 Intensity)
- FBXO38: (group enriched, 108809.9 Intensity)
- DYNC2LI1: (tissue enriched, 162130.5 Intensity)
- TUB (TUB bipartite transcription factor): (group enriched, 6154708.4 Intensity)
- DNAAF1 (dynein axonemal assembly factor 1): (tissue enriched, 9613660.4 Intensity)
- MRTO4: (group enriched, 1835846.5 Intensity)
- OSCP1: (group enriched, 4037500.9 Intensity)
- PKD2: (tissue enhanced, 6795826.4 Intensity)
- PUSL1: (group enriched, 607866.0 Intensity)
- RSPH14: (tissue enriched, 12258108.4 Intensity)
- ZNF362: (group enriched, 414213.5 Intensity)
- PI15: (group enriched, 793099.7 Intensity)
- C12orf75: (group enriched, 2347205.4 Intensity)
- SETD1A: (tissue enhanced, 5287648.9 Intensity)
- IFT70A: (tissue enriched, 2996123.1 Intensity)
- SPATA17 (spermatogenesis associated 17): (tissue enriched, 347043.8 Intensity)
- CAPS: (tissue enriched, 1083733842.6 Intensity)
- ITGAX: (group enriched, 8935603.4 Intensity)
- ACOT6: (tissue enriched, 528418.1 Intensity)
- CIMIP1: (tissue enriched, 567937.6 Intensity)
- ADM: (tissue enriched, 9774.9 Intensity)
- ANKRD65: (tissue enriched, 1164571.7 Intensity)
- RP1: (tissue enriched, 5455562.1 Intensity)
- CCDC146: (tissue enriched, 31999711.7 Intensity)
- TIMM29: (tissue enriched, 112422697.1 Intensity)
- ELMO3: (tissue enhanced, 2396781.1 Intensity)
- RLN1: (group enriched, 325048.1 Intensity)
- PPOX: (tissue enhanced, 28979021.6 Intensity)
- UBXN11: (tissue enriched, 3388976.2 Intensity)
- ENKD1: (group enriched, 2107186.8 Intensity)
- RSBN1L: (tissue enhanced, 429349.3 Intensity)
- FAM81B: (tissue enriched, 1908932.9 Intensity)
- C1orf122: (tissue enhanced, 3908684.5 Intensity)
- LRRC18: (tissue enriched, 12235693.3 Intensity)
- UPF2: (tissue enhanced, 5242147.5 Intensity)
- ALKBH7: (group enriched, 275486.1 Intensity)
- PIAS3: (group enriched, 20476.9 Intensity)
- TTC21B: (tissue enhanced, 5128927.5 Intensity)
- TEKT3: (tissue enriched, 12248766.7 Intensity)
- DCAF12L1 (DDB1 and CUL4 associated factor 12 like 1): (tissue enriched, 64131.3 Intensity)
- SLC26A8: (tissue enhanced, 3069125.6 Intensity)
- AR: (group enriched, 116546.6 Intensity)
- BBS1: (tissue enhanced, 559979.1 Intensity)
- RFC3: (group enriched, 568098.3 Intensity)
- SPATA6: (tissue enriched, 6148533.2 Intensity)

Gene class: Elevated expression in fallopian tube (tissue (protein))
